Organism: Homo sapiens
Source: Harmonizome dataset GeneSigDB Published Gene Signatures
Set type: PubMedID
Association: gene-PubMedID associations by PubMedID of publication reporting gene signature
Measurement: association by data aggregation

Genes (397):
MSRB2, CRABP1, AURKB, PXMP2, FHL1, ZNF519, NEFM, GCLC, USP2, COX6B2, TAC1, MVD, DRD2, ONECUT1, EHMT2, ECI1, S100A10, EIF4EBP2, BTG2, ITGA1, NPTX1, FKBP8, RTN4R, SLC35A4, CTSK,
FKBP4, COL12A1, ACO1, ARPC1B, ISYNA1, GALNT16, EXT1, SLC16A6, LCAT, PCOLCE, RHOQ, PROM1, PCBD1, DESI2, GLRA2, CYP26B1, RGS5, RSPH1, VWF, SOD1, NUDT4, EMP3, COL5A1, DDT, DPP7,
CTSB, PIAS3, ANTKMT, SLC5A6, PIAS4, HBE1, MAFK, MTMR9, VCAM1, GRAMD2B, UNC119, COX4I2, PLIN2, TPBG, MTHFD1, ARSB, DUSP1, FMO1, RGN, COL3A1, SMPD1, HOPX, SLC4A1, SLC7A5, NIPSNAP3B,
ARRDC1, HBB, LOXL1, GPC3, SUPT20H, NR4A2, EZR, TACR1, POLE3, KCNN2, STXBP3, COL4A1, PDE10A, CASP6, UBL7, RASA1, HSPB6, AARD, SREBF1, VIM, PON2, UBE2G1, TOB1, CST6, BARHL1,
POGLUT1, SLC31A1, SYT3, CUX1, CSRP2, PKIG, SCRG1, C1QA, RBP1, SCN9A, MTFP1, GLG1, SCAMP4, BMP1, HBG1, RILPL2, SLCO1C1, ALDH6A1, KCNK2, DDAH1, CRYZ, AKAP14, SRSF5, GADD45A, CAMK1G,
SCPEP1, ACTN4, NGFR, SSTR2, CYTH3, NCSTN, PLS3, LCP1, GALNT1, CCS, NELFE, ADGRL2, TCP11L2, SLC1A1, TPP1, CHN2, CYP7B1, LRP1, SDF4, PXYLP1, ANXA11, ATP5PF, C1QC, CDO1, CRABP2,
GRB14, COL6A2, ARG1, SURF2, NUPR1, RAMP2, CD82, STAT3, HS3ST2, RALA, RNASE4, DKK3, TRPV2, COL2A1, LMAN1, CACNG3, SHH, APOE, PC, FERMT2, LUM, ADD3, BBOX1, PRNP, HPCAL1,
GSPT1, HIBADH, SCFD2, TSPAN3, FABP3, BCS1L, ASNS, SLC5A7, SERINC5, RAB28, SCD, PLAT, COL5A2, GCHFR, EMP1, CALB2, CDK1, VAMP5, CD151, SLC6A13, SLC30A7, RBM3, ICAM2, PRPH, TNFRSF1A,
TIMP3, PQBP1, INPP4B, GPR88, DHRS1, SLC17A6, NECAP2, SEPTIN9, PHGDH, GJB2, RAB3D, CYGB, PTTG1IP, IL18, CPLX1, RHOV, PLPP3, HSPA2, CNKSR2, ID3, TGIF1, LGALS1, SFRP2, NEUROG1, SLC18A2,
COL1A2, SST, SORD, ISG20, GSTM1, LRPAP1, GJA4, PACSIN2, DAG1, HINT3, ACAA1, GJD2, PGRMC2, PDGFRA, ENAH, SPARC, CHCHD10, TEKT1, NUCB1, TH, NOS3, MBTPS1, LIN7A, TECPR1, UBR7,
DBT, PIGQ, LRP4, PF4, SLC25A10, PSAT1, SSTR1, CHRNA3, ASAH1, PTGFRN, ESAM, FTCD, HADHB, ACTN1, ACTA1, HADH, MAN2B1, TSPAN8, CCNDBP1, GJA1, SERPINF1, ADK, VPS50, CSTB, CDH11,
RASD2, TGFB2, DUSP2, SLC6A1, ADGRF5, FXYD5, KIT, KCNIP2, NR2F2, SPATA6, INHA, SLC15A2, PPA1, EGLN3, PAM, NARS1, GYG1, PECR, HES5, WFDC1, DLGAP1, FAT1, SERPINH1, NME7, PDLIM7,
TMEM218, ETFDH, SRSF9, S1PR1, ABAT, NNT, MFNG, COL1A1, THY1, CBS, PROM2, FAM107A, F3, DAP, TIE1, PEX6, LRP10, ECH1, PTPRR, KCNH4, TPI1, CCN2, BET1, AGA, ETFA,
SPARCL1, FKBP9, HSD11B2, BMP7, PLOD2, DCPS, SLC27A1, CTBS, ATP1A2, PTPN13, FN1, NFE2L2, SAT1, CD164, NPC2, PPIB, HBP1, VCAN, ITM2C, FBN1, PGK1, RAC1, SPA17, LITAF, SKOR1,
MGST1, SCAMP2, TAGLN2, PDZRN3, PDP1, SLC9A5, P2RX6, SDC2, CD63, SNCG, TMEM138, TPM1, GPR37, TMEM214, VEZT, IFITM2, PAWR, EPRS1, TYROBP, TMED2, PDE4B, AIF1, CBLN2, GRN, CALCR,
NRG1, UBE2A, ACADVL, GLUD1, A2M, PDP2, SGK1, ALDH9A1, CTSH, HPCA, GPM6B, ZFYVE27, MPST, WNT4, SULF1, SLC2A1, TXNRD2, ADAM15, SNAPIN, B2M, ADGRL4, NXPH4

Gene set: 19305503-TableS1
Study: PMID:19305503
Link: http://genesigdb.org/genesigdb/signaturedetail.jsp?signatureId=19305503-TableS1
